# hypermanganesemia with dystonia 1

Organism: Saccharomyces cerevisiae S288C
Source: Alliance of Genome Resources disease annotations
Evidence codes: IEA electronic annotation

A hypermanganesemia with dystonia that is characterized by increased serum manganese, motor neurodegeneration with extrapyramidal features, polycythemia, and hepatic dysfunction and has material basis in homozygous mutation in the SLC30A10 gene on chromosome 1q41.

Associated genes (2):
- COT1 (metal cation transporter COT1): implicated via orthology, IEA based on SLC30A10 (Hsa)
- ZRC1 (Zn(2+) transporter ZRC1): implicated via orthology, IEA based on SLC30A10 (Hsa)

Identifier: DOID:0080536
Synonyms: dystonia-parkinsonism, hypermanganesemia, polycythemia, and chronic liver disease; Hepatic Cirrhosis, Dystonia, Polycythaemia, and Hypermanganesaemia; Hepatic Cirrhosis, Dystonia, Polycythemia, and Hypermanganesemia; HMDPC; HMNDYT1; Hypermanganesemia with Dystonia, Polycythemia and Cirrhosis
Parent terms: is a hypermanganesemia with dystonia; is a liver cirrhosis; is a polycythemia
